# congenital disorder of glycosylation type IIz

Organism: Xenopus tropicalis
Source: Alliance of Genome Resources disease annotations
Evidence codes: IEA electronic annotation

A congenital disorder of glycosylation type II that is characterized by poor overall growth, severe global developmental delay, seizures, contractures, hypotonia, spasticity, and brain imaging abnormalities and that has material basis in homozygous mutation in the CAMLG gene on chromosome 5q23.

Associated genes (1):
- camlg (calcium modulating ligand): implicated via orthology, IEA based on CAMLG (Hsa)

Identifier: DOID:0051053
Synonyms: CDG2Z; CDG IIz; CDGIIZ
Parent terms: is a congenital disorder of glycosylation type II; is a autosomal recessive disease
